Organism: Homo sapiens
Source: Harmonizome
Sets of genes/proteins extracted from pathway figures in research publications using optical character recognition, updated for 2024

PMC10341681__F6: BDNF, CTNNB1, SOX8, TRAF2
  Signaling pathways and targets of saponins against apoptosis in AD (Pathway Figure Optical Character Recognition, )
PMC10891858__F1: FAS, MTOR, TG
  Investigating the Role of Non-Coding RNA in Non-Alcoholic Fatty Liver Disease (Pathway Figure Optical Character Recognition, )
PMC3205325__F2: SMAD2, SMAD3, SMAD4
  Canonical TGFB signaling; Smad-dependent pathway downstream of TGFB receptors (Pathway Figure Optical Character Recognition, )
PMC10222229__F2: PFKFB2, PPM1A, STAT3
  Roles of protein phosphatases in liver regeneration (Pathway Figure Optical Character Recognition, )
PMC11011857__F3: EGF, EGFR, KRAS, MTOR
  Genetic Signature of Human Pancreatic Cancer and Personalized Targeting (Pathway Figure Optical Character Recognition, )
PMC185249__F3: FRS2, GRB2, SPRY2
  Sprouty is a rapidly inducible negative regulator of fibroblast growth factor (FGF) pathway signaling (Pathway Figure Optical Character Recognition, )
PMC2688747__F4: FGFR1, WNT10A, WNT5B
  Fgf and Sdf-1 Pathways Interact during Zebrafish Fin Regeneration (Pathway Figure Optical Character Recognition, )
PMC10836493__F3: CD44, GPX3, SCD, TG
  Mechanism by which GPX3 is involved in maintaining the stemness of OCSCs in the TME (Pathway Figure Optical Character Recognition, )
PMC3043094__F2: CTNNB1, DCT, MITF, TYRP1
  Identifying Consensus Disease Pathways in Parkinson's Disease Using an Integrative Systems Biology Approach (Pathway Figure Optical Character Recognition, )
PMC2663399__F2: PALM, PCNA, RAD18
  DNA Damage Tolerance: When It's OK to Make Mistakes (Pathway Figure Optical Character Recognition, )
PMC10216619__F4: ACE, ACE2, BAX, BDNF, IL1B, TMPRSS2
  Possible neurological and mental COVID-19 outcomes related to the angiotensin-converting enzyme 2/Mas/brain-derived neurotrophic factor (ACE2\Mas\BDNF) signaling pathway occupation by SARS-CoV-2 (Pathway Figure Optical Character Recognition, )
PMC11022384__F4: GPD2, HIF1A, PGK1
  Metabolic interactions between tumor cells and GAMs (Pathway Figure Optical Character Recognition, )
PMC10505163__F9: MTOR, MYD88, NOVA1, PTBP1, PTEN, TLR4
  Hallmarks of severe asthma and the possible role of the identified mRNAs by artificial intelligence methods (Pathway Figure Optical Character Recognition, )
PMC2852600__F2: CD40, JAK2, STAT1
  CD40 responsiveness in Leishmania-infected macrophages: crosslinking of anti-CD40 antibody activates p38 MAPK-induced leishmanicidal function via iNOS2 induction (Pathway Figure Optical Character Recognition, )
PMC10377024__F8: SMAD2, SMAD3, SMAD4, TGFBR1, TGFBR2
  Landscape of Genetic Mutations in Appendiceal Cancers (Pathway Figure Optical Character Recognition, )
PMC11050296__F10: CTNNB1, DCT, MC1R, MITF
  Scheme showing the mechanism of olive-derived secoiridoids that regulate melanogenesis signaling pathway (Pathway Figure Optical Character Recognition, )
PMC10551637__F1: CD47, NPS, SIRPA
  Targets and applications of nanodrug targeting myeloid cells in osteosarcoma for the enhancement of immunotherapy (Pathway Figure Optical Character Recognition, )
PMC2605641__F2: G6PD, GCLC, GCLM, NQO1, PRX
  Nrf2-ARE Pathway: An Indicator and Modulator of Oxidative Stress in Neurodegeneration (Pathway Figure Optical Character Recognition, )
PMC10742113__F5: FMO1, FMO3, IMPACT, NLRP3
  Bacterial degradation of trimethylamine (TMA) for trimethylamine N-oxide (TMAO) formation (Pathway Figure Optical Character Recognition, )
PMC2889494__F3: ACE2, ARAP1, CCR4, ORC6, SWI5, TF
  Protein components of the pheromone response network constructed by the PCST approach (Pathway Figure Optical Character Recognition, )
PMC10473147__F2: CD68, GFAP, IL1B, TREM2
  Neuroinflammation: A Common Pathway in Alzheimer’s Disease and Epilepsy (Pathway Figure Optical Character Recognition, )
PMC10509026__F1: CYP24A1, CYP27B1, CYP2R1, FGF23, PTH, VDR
  Schematic view of vitamin D (VD) signaling pathway mediated VD receptor (VDR) (Pathway Figure Optical Character Recognition, )
PMC11013310__F6: CTNNB1, HGF, IGF1, PCNA
  Our results are summarized in this diagram (Pathway Figure Optical Character Recognition, )
PMC2266095__F2: ATM, GADD45B, SSB, XIAP
  Schematic presentation of the NFKB signaling network in radiation-induced adaptive radioresistance (Pathway Figure Optical Character Recognition, )
PMC11062136__F1: CLOCK, PIN1
  Graphical model illustrating the complex roles of Cytokinin Response Factors (CRFs) in the trade-off between abiotic stress response and plant developmental processes (Pathway Figure Optical Character Recognition, )
PMC2675552__F3: IRF3, TLR1, TLR2, TLR4
  Mechanism of action of toll-like receptors (TLRs) (Pathway Figure Optical Character Recognition, )
PMC11046830__F2: APC, TF, TFPI, VWF
  Glycocalyx degradation in LPS or septic conditions (Pathway Figure Optical Character Recognition, )
PMC3202302__F2: BCR, CD40, RELB
  Signaling by the TNFR superfamily in B-cell biology and disease (Pathway Figure Optical Character Recognition, )
PMC10886137__F7: DLAT, MDH2, PDHB, SDHA, SDHB, SDHD
  Citrate cycle (TCA cycle) pathway of filefish upon Cd exposure (Pathway Figure Optical Character Recognition, )
PMC10340243__F5: ALOX12, ALOX12B, CHAT, LOX
  The main metabolic pathways of unsaturated fatty acids (Pathway Figure Optical Character Recognition, )

Collection: PFOCR Pathway Figure Associations 2024
